Disease: autosomal recessive spinocerebellar ataxia 13
Species: Rattus norvegicus
Database: Rat Genome Database disease ontology annotations
Description: An autosomal recessive cerebellar ataxia that is characterized by delayed psychomotor development beginning in infancy and that has material basis in homozygous mutation in the GRM1 gene on chromosome 6q24.
Identifier: DOID:0080062
Synonyms: SCAR13
Parent terms: is a autosomal recessive cerebellar ataxia
Evidence codes: ISO sequence orthology; ISS sequence or structural similarity

Genes annotated directly (1):
- Grm1 (glutamate metabotropic receptor 1): ISO from OMIM; ISO from ClinVar PMID:19146831; ISS from MouseDO
